Organism: Homo sapiens
Source: miEAA, GO Annotations indirect mature

microRNAs (5):
hsa-miR-26b-5p hsa-miR-106b-5p hsa-miR-17-5p hsa-miR-21-5p hsa-miR-93-5p

microRNA set: metanephric distal tubule development (GO:0072235)
